# NONHSAG030031

Organism: Homo sapiens
Source: miEAA, NPInter mature

microRNAs (7):
hsa-miR-181b-3p hsa-miR-22-3p hsa-miR-655-3p hsa-miR-3167 hsa-miR-4262 hsa-miR-374c-5p hsa-miR-876-5p
